Organism: Mus musculus
Source: MSigDB 2026.2.Mm, Mammalian Phenotype Ontology

Members (86):
- Cpap (centrosome assembly and centriole elongation protein)
- Gata4 (GATA binding protein 4)
- Lrpprc (leucine-rich PPR-motif containing)
- Pdcd10 (programmed cell death 10)
- Arhgef7 (Rho guanine nucleotide exchange factor)
- Vps41 (VPS41 HOPS complex subunit)
- Ankmy2 (ankyrin repeat and MYND domain containing 2)
- Hyou1 (hypoxia up-regulated 1)
- Mybl2 (Myb proto-oncogene like 2)
- Pikfyve (phosphoinositide kinase, FYVE type zinc finger containing)
- Cript (cysteine-rich PDZ-binding protein)
- Ugdh (UDP-glucose dehydrogenase)
- Acly (ATP citrate lyase)
- Ezh2 (enhancer of zeste 2 polycomb repressive complex 2 subunit)
- Ercc3 (excision repair cross-complementing rodent repair deficiency, complementation group 3)
- Pold1 (polymerase (DNA directed), delta 1, catalytic subunit)
- Zfp568 (zinc finger protein 568)
- Vegfa (vascular endothelial growth factor A)
- Nckap1 (NCK-associated protein 1)
- Tpt1 (tumor protein, translationally-controlled 1)
- Lias (lipoic acid synthetase)
- Ippk (inositol 1,3,4,5,6-pentakisphosphate 2-kinase)
- Gpx4 (glutathione peroxidase 4)
- Rab10 (RAB10, member RAS oncogene family)
- Dido1 (death inducer-obliterator 1)
- Zbtb17 (zinc finger and BTB domain containing 17)
- Brca2 (breast cancer 2, early onset)
- Fbxl5 (F-box and leucine-rich repeat protein 5)
- Polg2 (polymerase (DNA directed), gamma 2, accessory subunit)
- Cenpu (centromere protein U)
- S100a8 (S100 calcium binding protein A8 (calgranulin A))
- Eif2s2 (eukaryotic translation initiation factor 2 subunit 2 beta)
- Sf1 (splicing factor 1)
- Arhgap21 (Rho GTPase activating protein 21)
- Adnp (activity-dependent neuroprotective protein)
- Cmtr1 (cap methyltransferase 1)
- Bmp5 (bone morphogenetic protein 5)
- Prickle1 (prickle planar cell polarity protein 1)
- Tln1 (talin 1)
- Mtap (methylthioadenosine phosphorylase)
- Htt (huntingtin)
- Cyfip1 (cytoplasmic FMR1 interacting protein 1)
- Hsd17b12 (hydroxysteroid (17-beta) dehydrogenase 12)
- Poglut1 (protein O-glucosyltransferase 1)
- Hk2 (hexokinase 2)
- Dync1h1 (dynein cytoplasmic 1 heavy chain 1)
- Txnrd1 (thioredoxin reductase 1)
- Metap2 (methionine aminopeptidase 2)
- Traip (TRAF-interacting protein)
- Fgfr1 (fibroblast growth factor receptor 1)
- Nr4a3 (nuclear receptor subfamily 4, group A, member 3)
- Rbpj (recombination signal binding protein for immunoglobulin kappa J region)
- Suz12 (SUZ12 polycomb repressive complex 2 subunit)
- Epb41l5 (erythrocyte membrane protein band 4.1 like 5)
- Twnk (twinkle mtDNA helicase)
- Wdhd1 (WD repeat and HMG-box DNA binding protein 1)
- Phb2 (prohibitin 2)
- Serpind1 (serine (or cysteine) peptidase inhibitor, clade D, member 1)
- Ets2 (Ets proto-oncogene 2, transcription factor)
- Zfr (zinc finger RNA binding protein)
- Fdxr (ferredoxin reductase)
- Pik3cb (phosphatidylinositol-4,5-bisphosphate 3-kinase catalytic subunit beta)
- Slc40a1 (solute carrier family 40 (iron-regulated transporter), member 1)
- Xrcc1 (X-ray repair complementing 1)
- Nr6a1 (nuclear receptor subfamily 6, group A, member 1)
- Atp2a2 (ATPase, Ca++ transporting, cardiac muscle, slow twitch 2)
- Alg5 (ALG5 dolichyl-phosphate beta-glucosyltransferase)
- Ptk2 (PTK2 protein tyrosine kinase 2)
- Nup133 (nucleoporin 133)
- Cops3 (COP9 signalosome subunit 3)
- Tefm (transcription elongation factor, mitochondrial)
- Nodal (nodal growth differentiation factor)
- Map1b (microtubule-associated protein 1B)
- Glul (glutamate-ammonia ligase)
- Tgfbrap1 (transforming growth factor, beta receptor associated protein 1)
- Sepsecs (Sep (O-phosphoserine) tRNA:Sec (selenocysteine) tRNA synthase)
- T (brachyury, T-box transcription factor T)
- Vps35l (VPS35 endosomal protein sorting factor like)
- Polg (polymerase (DNA directed), gamma)
- Rac1 (Rac family small GTPase 1)
- Qki (quaking, KH domain containing RNA binding)
- Ash2l (ASH2 like histone lysine methyltransferase complex subunit)
- Trim33 (tripartite motif-containing 33)
- Cdc40 (cell division cycle 40)
- Chrd (chordin)
- Snai1 (snail family zinc finger 1)

Set: MP_EMBRYONIC_LETHALITY_BETWEEN_SOMITE_FORMATION_AND_EMBRYO_TURNING_COMPLETE_PENETRANCE
death of all organisms of a given genotype in a population between somite formation and the initiation of embryo turning (Mus: E8 to less than E9)
Exact source: MP:0011097
